ryanodine receptor complex
Sus scrofa, Gene Ontology annotations

A voltage-gated calcium-release channel complex of the sarcoplasmic or endoplasmic reticulum. It plays an important role in the excitation-contraction (E-C) coupling of muscle cells. RyR comprises a family of ryanodine receptors, widely expressed throughout the animal kingdom.

Identifier: GO:1990425
Parent terms: is a voltage-gated calcium channel complex; is a endoplasmic reticulum protein-containing complex; part of sarcoplasmic reticulum membrane
Aspect: cellular component
Evidence codes: IEA electronic annotation; ISS sequence or structural similarity

Genes annotated directly (2):
- RYR1 (ryanodine receptor 1): part of, IEA; ISS
- RYR2 (ryanodine receptor 2): part of, IEA
